Disease: obsessive-compulsive disorder
Species: Danio rerio
Database: Alliance of Genome Resources disease annotations
Description: An anxiety disorder that involves unwanted and repeated thoughts, feelings, ideas, sensations (obsessions), or behaviors that make them feel driven to do something (compulsions).
Identifier: DOID:10933
Synonyms: anancastic neurosis; anankastic personality; obsessive-compulsive disorders; obsessive-compulsive neuroses; obsessive-compulsive neurosis; OCD
Parent terms: is a anxiety disorder
Evidence codes: IEA electronic annotation

Associated genes (13):
- bdnf (brain derived neurotrophic factor): implicated via orthology, IEA based on BDNF (Hsa) | marker via orthology, IEA based on Bdnf (Rno)
- comta (catechol-O-methyltransferase a): implicated via orthology, IEA based on COMT (Hsa)
- comtb (catechol-O-methyltransferase b): implicated via orthology, IEA based on COMT (Hsa)
- creb1a (cAMP responsive element binding protein 1a): implicated via orthology, IEA based on Creb1 (Rno)
- creb1b (cAMP responsive element binding protein 1b): implicated via orthology, IEA based on Creb1 (Rno)
- gdnfa (glial cell derived neurotrophic factor a): marker via orthology, IEA based on Gdnf (Rno)
- gdnfb (glial cell derived neurotrophic factor b): marker via orthology, IEA based on Gdnf (Rno)
- hrasa (HRas proto-oncogene, GTPase a): implicated via orthology, IEA based on HRAS (Hsa)
- hrasb (HRas proto-oncogene, GTPase b): implicated via orthology, IEA based on HRAS (Hsa)
- htr2aa (5-hydroxytryptamine receptor 2Aa): implicated via orthology, IEA based on HTR2A (Hsa)
- htr2ab (5-hydroxytryptamine receptor 2Ab): implicated via orthology, IEA based on HTR2A (Hsa)
- slc6a4a (solute carrier family 6 member 4a): implicated via orthology, IEA based on SLC6A4 (Hsa)
- slc6a4b (solute carrier family 6 member 4b): implicated via orthology, IEA based on SLC6A4 (Hsa)
